Set: pi-body
Species: Homo sapiens
Database: Harmonizome dataset COMPARTMENTS Text-mining Protein Localization Evidence Scores 2025
Description: A P granule that contains the PIWIL2-TDRD1 module, a set of proteins that act in the primary piRNA pathway. The pi-body corresponds to the cementing material between mitochondria found in gonocytes. (Gene Ontology, GO_0071546)
Link: http://amigo.geneontology.org/amigo/term/GO:0071546
Set type: cellular component
Association: protein-cellular component associations from automated text-mining of biomedical literature
Measurement: association by text-mining

Genes (269):
TDRD1, PIWIL2, TDRD9, TDRKH, PIWIL4, PIWIL1, MAEL, PLD6, TDRD6, TDRD5, MOV10L1, PNLDC1, TDRD7, RNF17, HENMT1, DDX25, ASZ1, DDX4, STK31, TDRD12, AGO3, PIWIL3, GTSF1, DCP1A, TSKS,
TNP1, MYBL1, GPAT2, PRM2, ADAD2, TNP2, EXD2, XRN1, TSSK2, DDX6, EXD1, NANOS3, DNMT3L, DICER1, TSSK1B, FBXO24, STRA8, TNRC6A, PRMT5, DND1, SYCP3, DAZL, UPF1, ACRV1, UPF2,
ADAD1, MARF1, MOV10, ODF1, TDRD3, PIR, DUSP11, PABPC1, SPEM1, LPIN1, RASGRF1, KIF17, FAM107B, TEX15, AGO2, NANOS1, SPOCD1, NEUROG3, FKBP10, SMG6, CREM, TSSK6, IPO5, FKBP6, CDK17,
EIF4A3, AGO1, PARN, SERPINB6, EDC3, DDX43, KPNB1, EXD3, BOLL, NANOS2, NUCB1, UPF3B, EIF4E, RPL10L, KLHL10, SLC25A24, DAZ1, WDR77, UHRF1, DROSHA, SMCP, SMC1B, GTSF1L, SPATA19, SCARA3,
PRAMEF12, UPF3A, CPEB4, CPEB3, CSTF2T, YBX2, UNC119, PRAME, ZNFX1, SETDB1, TIAL1, SPATA24, DMRT1, RFX8, CILK1, BTBD18, CASC3, SMG5, SMG7, TOMM20, RNF133, MFN1, DNMT3A, CPEB1, TENT5B,
ANKEF1, SLC25A41, HOXB1, CPEB2, FYCO1, CUL9, PAIP1, POTEF, ACKR5, SLC20A2, MAGEA8, ARMC12, SYCP1, TEKT1, RNF144B, DCP2, PHRF1, TBC1D21, FHL5, TFAP2C, TUFM, ZGLP1, MNS1, PUM1, ALPL,
PABPC1L, PAIP2, KHDRBS1, MFN2, MORC1, PRDM14, SDHD, SND1, PLD2, PPP1R42, SPAG8, AMH, TSSK3, GK5, PDPN, UBQLNL, SNRNP48, ALPG, IER3, SLC38A6, LSM14A, GAPDH, EIF4E2, TSSK4, H2AX,
YTHDC2, MAGEA4, QRICH2, ELFN2, LDHC, NXT1, H1-0, FXR1, MBD6, SMG1, TUT4, H3-5, H3-7, H3C13, H3-4, H3C7, H3-3B, AK9, TMED1, SGSM2, CAPZA3, ALPP, DDX20, ARMC10, DEXI,
SLC25A2, CATSPERZ, PAPOLB, INSL3, PLPPR3, PPP1CC, LSM2, MAGOHB, RPLP0, H4C7, DSPP, DAPL1, EIF4G1, H4C15, MEIOC, NR6A1, TCP11, ZKSCAN7, ANK2, ASPG, ANK3, HRK, MKRN2, HERC2, CAPRIN2,
NXF2, SIDT1, CYCS, NXF2B, HNRNPDL, TEKT4, EIF4A2, GOLGA2, PUM2, EIF6, THOC7, TSPAN33, ANK1, PGK2, ZNF692, HNRNPF, TEX14, NGDN, PIMREG, HORMAD1, BASP1, HNRNPM, PRDM8, EIF4A1, GPR12,
RBM6, SUV39H2, NCBP1, WNT3, PRDM1, HNRNPA2B1, FBN3, HNRNPA1, SPATA16, H1-7, PPP4R1, COX4I1, ADGRA3, WDFY1, AMPD1, TRIM36, DDX56, ZBTB16, USP26
